GO term: response to pheromone triggering conjugation with cellular fusion
Species: Candida albicans SC5314
Database: Gene Ontology annotations
Description: Any process that results in a change in state or activity of a cell or an organism (in terms of movement, secretion, enzyme production, gene expression, etc.) as a result of a pheromone stimulus that positively regulates the process of conjugation with cellular fusion. An example of this process is found in Saccharomyces cerevisiae.
Identifier: GO:0000749
Parent terms: is a cellular response to pheromone
Regulates: positively regulates conjugation with cellular fusion
Child terms with annotated genes: mitotic cell cycle G1 arrest in response to pheromone (1)
Aspect: biological process
Evidence codes: IDA direct assay; IGI genetic interaction; IMP mutant phenotype

Genes annotated directly (5):
- GPA2 (guanine nucleotide-binding protein subunit alpha): acts upstream of or within, IMP PMID:16987174
- MFALPHA (mating pheromone alpha): acts upstream of or within, IDA PMID:14585977; IMP PMID:14585977
- SAP30 (aspartyl protease SAP30): acts upstream of or within, IMP PMID:17416895
- STE2 (alpha-factor pheromone receptor): acts upstream of or within, IGI with SGD:S000001868 PMID:15749052; IDA PMID:14585977; IMP PMID:14585977; IMP PMID:19170873
- YPS7 (putative aspartic endopeptidase): acts upstream of or within, IMP PMID:17416895
